# recycling endosome membrane

Organism: Homo sapiens
Source: Harmonizome dataset GO Cellular Component Annotations 2025
Set type: cellular component
Association: gene-cellular component associations from curated gene annotations
Measurement: association by literature curation

The lipid bilayer surrounding a recycling endosome. (Gene Ontology, GO_0055038)

Genes (71):
SLC31A1 HLA-B SLC36A2 PACSIN2 ARF6 NEU3 RAP2A SLC9A9 ATP13A4 HLA-A VTI1B RAB11FIP4 FZD7 SCAMP3 SLC9A5 SLC39A4 HFE TPCN1 RAP2B GRIA1 RAB8A EHD2 RNASE1 SLC30A10 ATP13A3
LZTR1 RAB8B HLA-G SNX18 SCAMP4 VAMP3 ABCB11 HLA-C ENTREP1 EHD1 B2M ZFYVE27 RAB35 SCAMP5 NDRG1 RAB17 CLIP3 OPTN EHD4 NSG1 MICALL1 CD274 RAB43 RAB12 BOK
EHD3 BAIAP3 ATG9B SCAMP1 VAMP8 ATP9A GGA3 SCAMP2 SLC9A7 HLA-E RAB11A SLC9A3 ATG9A RAP2C LAMP5 RAB14 MTMR4 HLA-F PDIA3 CMTM6 RAB11FIP3

Link: http://amigo.geneontology.org/amigo/term/GO:0055038
